IL1R1
Homo sapiens, miEAA, NPInter mature

microRNAs (3):
- hsa-miR-19a-3p
- hsa-miR-19b-1-5p
- hsa-miR-96-3p
